# GAGGUGA

Organism: Homo sapiens
Source: miEAA, miRBase Seed family mature

microRNAs (1):
hsa-miR-7854-3p
